Gene list: PMC2693232__F2
Species: Homo sapiens
Database: Harmonizome dataset PFOCR Pathway Figure Associations 2024
Description: Unifying model of TGFB signaling in breast epithelium (Pathway Figure Optical Character Recognition, )
Study: PMC2693232
Link: https://pfocr.wikipathways.org/figures/PMC2693232__F2.html
Set type: pathway
Association: protein-pathway associations extracted from figures in published literature
Measurement: association by literature curation

Genes (9):
- CAV2 (caveolin 2)
- CD24 (CD24 molecule)
- CD44 (CD44 molecule (IN blood group))
- CDH2 (cadherin 2)
- IGF1 (insulin like growth factor 1)
- SPARC (secreted protein acidic and cysteine rich)
- TGFA (transforming growth factor alpha)
- TGFBR2 (transforming growth factor beta receptor 2)
- VIM (vimentin)
